Stem Cell Prostate Human
Homo sapiens, Enrichr library CellMarker 2024

Set type: marker genes of a cell type
Resource: http://bio-bigdata.hrbmu.edu.cn/CellMarker/

Genes (10):
- CASP3 (caspase 3)
- CXCR4 (C-X-C motif chemokine receptor 4)
- ITGA6 (integrin subunit alpha 6)
- PROM1 (prominin 1)
- ALDH1A1 (aldehyde dehydrogenase 1 family member A1)
- TACSTD2 (tumor associated calcium signal transducer 2)
- NANOG (Nanog homeobox)
- CD44 (CD44 molecule (IN blood group))
- CDK12 (cyclin dependent kinase 12)
- SOX2 (SRY-box transcription factor 2)
